interleukin-13 receptor binding
Mus musculus, Gene Ontology annotations

Binding to an interleukin-13 receptor.

Identifier: GO:0005144
Parent terms: is a cytokine receptor binding
Aspect: molecular function
Evidence codes: IBA biological aspect of ancestor; ISO sequence orthology

Genes annotated directly (1):
- Il13 (interleukin 13): enables, IBA; ISO
